# Bone Diseases, Developmental

Organism: Homo sapiens
Source: DisGeNET, all sources
Class: Disease or Syndrome

Score 0.3 or more (27):
ABL1 TRPS1 ANK1 BMPR1B CBFB CHRNG CHUK DLX5 SLC26A2 GLB1 HOXD11 IGF2 NPPC PCSK5 RPS6KA3 SLC34A1 TGFB2 ZIC3 ITGB1BP1 KIF3A NIPBL AFF4 NANS TMCO1 IFT80
SH3PXD2B MIR17HG

Score 0.1 to 0.3 (1):
- TP53 (tumor protein p53)

Score below 0.1, mostly text-mined (54):
FGFR3, SOST, FAM20C, CALCA, COL2A1, COMP, IL6, NF1, TGFB1, LEMD3, TRPV4, RUNX2, COL9A1, COL9A2, COL9A3, CTSK, DMP1, GPC4, FLNA, NR3C1, GYPA, GYPB, GYPE, HRAS, HTR1B,
IGF1, LBR, LRP5, ABCC1, NFIX, P4HA1, PAX9, PCYT1A, PHEX, PPIB, PRKAR1A, REN, RMRP, RPL13, SCN8A, THRA, TPH1, FGF23, TNFRSF11A, GPC6, TCIRG1, TCFL5, PNPLA6, TCTN3, TMEM165,
MARCKSL1, WLS, AMER1, SKAP1-AS2

UMLS: C0005941
